Hydroxymethyl-, formyl- and related transferases (HMFRT)
Drosophila melanogaster, FlyBase gene groups

Identifier: FBgg0001153
Parent terms: subgroup of One-carbon group transferases (TFTC)

Members (5):
CG11089 CG1750 CG6415 Gart Shmt
